# N-acetylglutamate synthase deficiency

Organism: Xenopus tropicalis
Source: Alliance of Genome Resources disease annotations
Evidence codes: IEA electronic annotation

A urea cycle disorder characterized by accumulation of ammonia in the blood that has material basis in homozygous or compound heterozygous mutation in the NAGS gene on chromosome 17q21.31.

Associated genes (1):
- nags (N-acetylglutamate synthase): implicated via orthology, IEA based on NAGS (Hsa)

Identifier: DOID:0112258
Synonyms: hyperammonemia due to N-acetylglutamate synthase deficiency; hyperammonemia due to N-acetylglutamate synthetase deficiency; N-Acetyl Glutamate Synthetase Deficiency; N-acetylglutamate synthetase deficiency; NAGSD; NAGS deficiency
Parent terms: is a autosomal recessive disease; is a urea cycle disorder
